Gene list: phosphatidylinositol dephosphorylation (GO:0046856)
Species: Danio rerio
Database: FishEnrichr library GO Biological Process 2018
Set type: genes annotated to a Gene Ontology biological process

Genes (13):
inpp5b, tpte, sacm1la, inpp5ka, inpp5kb, ptenb, mtmr2, inpp5f, ocrl, synj1, sacm1lb, inpp5jb, ptena
